Organism: Bos taurus
Source: Gene Ontology annotations
Aspect: molecular function
Evidence codes: IBA biological aspect of ancestor; IEA electronic annotation; ISS sequence or structural similarity

Genes annotated directly (3):
- GPHA2 (glycoprotein hormone subunit alpha 2): enables, IBA; IEA
- GPHB5 (glycoprotein hormone subunit beta 5): enables, IEA
- PSMC5 (proteasome 26S subunit, ATPase 5): enables, ISS; IEA

GO term: thyrotropin-releasing hormone receptor binding
Binding to a receptor for thyrotropin-releasing hormone, a tripeptide hormone that is produced by the hypothalamus and stimulates the release of thyroid-stimulating hormone (TSH) and prolactin by the anterior pituitary.
Identifier: GO:0031531
Synonyms: thyrotropin releasing hormone receptor binding
Parent terms: is a G protein-coupled receptor binding; is a peptide hormone receptor binding
